neutrophil-mediated killing of gram-negative bacterium
Rattus norvegicus, Gene Ontology annotations

The directed killing of a gram-negative bacterium by a neutrophil.

Identifier: GO:0070945
Synonyms: neutrophil mediated killing of gram-negative bacterium
Parent terms: is a neutrophil-mediated killing of bacterium; part of defense response to Gram-negative bacterium
Aspect: biological process
Evidence codes: IBA biological aspect of ancestor; IEA electronic annotation; ISO sequence orthology; ISS sequence or structural similarity

Genes annotated directly (5):
- Elane (elastase, neutrophil expressed): involved in, IEA
- Dao (D-amino-acid oxidase): involved in, ISS; IEA; ISO
- Trem1 (triggering receptor expressed on myeloid cells 1): acts upstream of or within, ISO | involved in, IBA
- Tusc2 (tumor suppressor 2, mitochondrial calcium regulator): acts upstream of or within, ISO
- Trem3 (triggering receptor expressed on myeloid cells 3): involved in, IBA
